Gene set: regulation of nucleotide-excision repair
Species: Homo sapiens
Database: Harmonizome dataset GO Biological Process Annotations 2023
Description: Any process that modulates the frequency, rate or extent of nucleotide-excision repair. (Gene Ontology, GO_2000819)
Link: http://amigo.geneontology.org/amigo/term/GO_2000819
Set type: biological process
Association: gene-biological process associations from curated gene annotations
Measurement: association by literature curation

Genes (27):
- ACTB (actin beta)
- ACTL6A (actin like 6A)
- ACTL6B (actin like 6B)
- ARID1A (AT-rich interaction domain 1A)
- ARID1B (AT-rich interaction domain 1B)
- ARID2 (AT-rich interaction domain 2)
- BCL7A (BAF chromatin remodeling complex subunit BCL7A)
- BCL7B (BAF chromatin remodeling complex subunit BCL7B)
- BCL7C (BAF chromatin remodeling complex subunit BCL7C)
- BRD7 (bromodomain containing 7)
- DPF1 (double PHD fingers 1)
- DPF2 (double PHD fingers 2)
- DPF3 (double PHD fingers 3)
- ERCC8 (ERCC excision repair 8, CSA ubiquitin ligase complex subunit)
- KAT7 (lysine acetyltransferase 7)
- PBRM1 (polybromo 1)
- PHF10 (PHD finger protein 10)
- RAD52 (RAD52 DNA repair protein)
- SMARCA2 (SWI/SNF related BAF chromatin remodeling complex subunit ATPase 2)
- SMARCA4 (SWI/SNF related BAF chromatin remodeling complex subunit ATPase 4)
- SMARCB1 (SWI/SNF related BAF chromatin remodeling complex subunit B1)
- SMARCC1 (SWI/SNF related BAF chromatin remodeling complex subunit C1)
- SMARCC2 (SWI/SNF related BAF chromatin remodeling complex subunit C2)
- SMARCD1 (SWI/SNF related BAF chromatin remodeling complex subunit D1)
- SMARCD2 (SWI/SNF related BAF chromatin remodeling complex subunit D2)
- SMARCD3 (SWI/SNF related BAF chromatin remodeling complex subunit D3)
- SMARCE1 (SWI/SNF related BAF chromatin remodeling complex subunit E1)
